Gene set: methyltransferase complex
Organism: Homo sapiens
Source: Harmonizome dataset COMPARTMENTS Curated Protein Localization Evidence Scores
Set type: cellular component
Association: protein-cellular component associations by integrating evidence from manual literature curation
Measurement: association by literature curation
A protein complex that possesses methyltransferase activity. (Gene Ontology, GO_0034708)

Genes (74):
- BAGE3 (BAGE family member 3)
- PRPF31 (pre-mRNA processing factor 31)
- PRMT5 (protein arginine methyltransferase 5)
- CXXC1 (CXXC finger protein 1)
- SUZ12 (SUZ12 polycomb repressive complex 2 subunit)
- KMT2E (lysine methyltransferase 2E (inactive))
- KMT2A (lysine methyltransferase 2A)
- KMT2B (lysine methyltransferase 2B)
- KDM6A (lysine demethylase 6A)
- SENP3 (SUMO specific peptidase 3)
- KAT8 (lysine acetyltransferase 8)
- RUVBL2 (RuvB like AAA ATPase 2)
- RUVBL1 (RuvB like AAA ATPase 1)
- PELP1 (proline, glutamate and leucine rich protein 1)
- RNF2 (ring finger protein 2)
- CHD8 (chromodomain helicase DNA binding protein 8)
- WDR82 (WD repeat domain 82)
- CLNS1A (chloride nucleotide-sensitive channel 1A)
- SNRPN (small nuclear ribonucleoprotein polypeptide N)
- ASH2L (ASH2 like, histone lysine methyltransferase complex subunit)
- HCFC1 (host cell factor C1)
- PPP1CA (protein phosphatase 1 catalytic subunit alpha)
- PPP1CC (protein phosphatase 1 catalytic subunit gamma)
- PPP1CB (protein phosphatase 1 catalytic subunit beta)
- MAX (MYC associated transcriptional regulator X)
- INO80C (INO80 complex subunit C)
- RBBP4 (RB binding protein 4, chromatin remodeling factor)
- RBBP5 (RB binding protein 5, histone lysine methyltransferase complex subunit)
- RBBP7 (RB binding protein 7, chromatin remodeling factor)
- E2F6 (E2F transcription factor 6)
- SNRPE (small nuclear ribonucleoprotein polypeptide E)
- SNRPG (small nuclear ribonucleoprotein polypeptide G)
- SNRPF (small nuclear ribonucleoprotein polypeptide F)
- SNRPB (small nuclear ribonucleoprotein polypeptides B and B1)
- STK38 (serine/threonine kinase 38)
- KANSL1 (KAT8 regulatory NSL complex subunit 1)
- MEN1 (menin 1)
- WDR5 (WD repeat domain 5)
- OGT (O-linked N-acetylglucosamine (GlcNAc) transferase)
- AEBP2 (AE binding protein 2)
- TEX10 (testis expressed 10)
- EED (embryonic ectoderm development)
- PHF20 (PHD finger protein 20)
- NCOA6 (nuclear receptor coactivator 6)
- SNRPD1 (small nuclear ribonucleoprotein D1 polypeptide)
- SNRPD2 (small nuclear ribonucleoprotein D2 polypeptide)
- SNRPD3 (small nuclear ribonucleoprotein D3 polypeptide)
- BACC1 (BPTF associated chromatin complex component 1)
- MGA (MAX dimerization protein MGA)
- PAXIP1 (PAX interacting protein 1)
- HDAC2 (histone deacetylase 2)
- WDR77 (WD repeat domain 77)
- LAS1L (LAS1 like ribosome biogenesis factor)
- SETD1B (SET domain containing 1B, histone lysine methyltransferase)
- SETD1A (SET domain containing 1A, histone lysine methyltransferase)
- MCRS1 (microspherule protein 1)
- ACTB (actin beta)
- EZH1 (enhancer of zeste 1 polycomb repressive complex 2 subunit)
- TAF9 (TATA-box binding protein associated factor 9)
- TAF1 (TATA-box binding protein associated factor 1)
- TAF4 (TATA-box binding protein associated factor 4)
- EZH2 (enhancer of zeste 2 polycomb repressive complex 2 subunit)
- PAGR1 (PAXIP1 associated glutamate rich protein 1)
- TAF7 (TATA-box binding protein associated factor 7)
- TAF6 (TATA-box binding protein associated factor 6)
- DPY30 (dpy-30 histone methyltransferase complex regulatory subunit)
- JARID2 (jumonji and AT-rich interaction domain containing 2)
- HDAC9 (histone deacetylase 9)
- CBX5 (chromobox 5)
- MTF2 (metal response element binding transcription factor 2)
- TRMT61A (tRNA methyltransferase 61A)
- ZNF335 (zinc finger protein 335)
- TRMT61B (tRNA methyltransferase 61B)
- PHF19 (PHD finger protein 19)
